Gene set: Malignant hyperthermia
Species: Homo sapiens
Database: Enrichr library Rare Diseases AutoRIF ARCHS4 Predictions
Set type: genes associated with a disease
Resource: https://amp.pharm.mssm.edu/geneshot/

Genes (200):
ABRA, AC013461.1, ACADVL, ACO2, ACSM5, ACTA1, ACTN2, ACTN3, ADSS1, AGL, ALDH4A1, ALPK3, AMPD1, ANKRD2, ANKRD23, APOBEC2, ARHGEF10L, ART1, ASB10, ASB2, ASB5, ATP2A1, ATP2A2, BIN1, C10orf71,
CA3, CACNA1S, CACNG1, CALML6, CAND2, CASQ1, CAVIN4, CH17-472G23.4, CKM, CKMT2, CLCN1, CLIC5, CLUH, CMYA5, COQ8A, CORO6, COX6A2, CRAT, CSRP3, CYB5R1, DCAF6, DES, DHRS7C, DNASE1L1, DUSP13B,
DUSP29, DVL1, EHBP1L1, ENO3, ESRRA, FBP2, FBXO40, FHL1, FHL3, FITM1, FLII, FXYD1, FYCO1, GAMT, GPT, GYS1, H6PD, HJV, HSPB2-C11orf52, HSPB6, HSPB8, ILRUN, ITIH1, ITIH4, JPH1,
JPH2, KCNJ12, KIF1C, KLHL31, KLHL38, KLHL40, KLHL41, LDB3, LDHD, LMOD2, LRRC14B, LRRC20, LRRC39, MAPKAPK2, MAT1A, MB, MFN2, MYADML2, MYBPC1, MYBPC2, MYF6, MYH1, MYH2, MYH7, MYL1,
MYL11, MYLK2, MYO18A, MYO18B, MYOM1, MYOM2, MYOM3, MYOT, MYOZ1, MYOZ3, MYPN, NEB, NFE2L1, NOP9, NRAP, NT5C1A, NUCB1, OBSCN, OGDH, OPTN, PACSIN3, PDE4DIP, PDLIM3, PEBP4, PERM1,
PFKFB1, PGAM2, PGM1, PHKA1, PLEKHM2, PLPP7, PPDPFL, PPP1R3A, PPP1R3C, PRKACA, PRKAG3, PROB1, PROC, PTP4A3, PYGM, RBM24, RP11-766F14.2, RP5-966M1.6, RPL3L, RPL7P3, RTN2, RXRA, RYR1, SCN4A, SEMA6C,
SGCA, SGCG, SH3BGR, SHISA4, SLN, SMCO1, SMPX, SMTNL1, SMTNL2, SMYD1, SNTA1, SPEG, SRL, SRPK3, STAC3, STBD1, STYXL2, SVIL, SYNM, SYNPO, SYNPO2L, SYPL2, TCAP, TCEA3, TMBIM1,
TMEM38A, TMEM52, TMOD4, TNNC1, TNNC2, TNNI1, TNNI2, TNNT1, TNNT3, TOM1, TPM2, TRDN, TRIM54, TRIP10, TTN, TXLNB, UCP3, UNC45B, USP13, VGLL2, WI2-1896O14.1, XIRP2, YBX3, YIPF7, ZNF865
